Organism: Homo sapiens
Source: Gene Ontology annotations
Aspect: biological process
Evidence codes: IBA biological aspect of ancestor; IDA direct assay; IEA electronic annotation; IMP mutant phenotype; ISS sequence or structural similarity

Genes annotated directly (7):
- CD81 (CD81 molecule): involved in, IMP PMID:20237408; ISS; IEA
- STAP1 (signal transducing adaptor family member 1): involved in, IDA (has input TEC) PMID:10518561; IBA
- PRKCH (protein kinase C eta): involved in, IMP PMID:18780722
- NFAM1 (NFAT activating protein with ITAM motif 1): involved in, IEA
- MIR19A (microRNA 19a): involved in, IDA PMID:24169826; IDA (occurs in peripheral blood mononuclear cell; part of B cell activation) PMID:26017478
- FOXP1 (forkhead box P1): involved in, IMP (part of DNA damage response) PMID:30111844
- MIR18A (microRNA 18a): involved in, IDA PMID:24169826

GO term: positive regulation of B cell receptor signaling pathway
Any process that activates or increases the frequency, rate or extent of signaling pathways initiated by the cross-linking of an antigen receptor on a B cell.
Identifier: GO:0050861
Synonyms: positive regulation of B cell receptor signalling pathway; positive regulation of B lymphocyte receptor signaling pathway; positive regulation of B lymphocyte receptor signalling pathway; positive regulation of B-cell receptor signaling pathway; positive regulation of B-cell receptor signalling pathway; positive regulation of B-lymphocyte receptor signaling pathway
Parent terms: is a regulation of B cell receptor signaling pathway; is a positive regulation of antigen receptor-mediated signaling pathway
Regulates: positively regulates B cell receptor signaling pathway
